Organism: Homo sapiens
Source: Enrichr library DisGeNET
Set type: genes associated with a disease
Resource: https://www.disgenet.org

Genes (13):
- ARHGAP24 (Rho GTPase activating protein 24)
- H2AX (H2A.X variant histone)
- MIR302A (microRNA 302a)
- MIR320A (microRNA 320a)
- MIR383 (microRNA 383)
- MIR513B (microRNA 513b)
- PICSAR (P38 inhibited cutaneous squamous cell carcinoma associated lincRNA)
- PPP1R10 (protein phosphatase 1 regulatory subunit 10)
- TNF (tumor necrosis factor)
- TNFRSF8 (TNF receptor superfamily member 8)
- TP53 (tumor protein p53)
- TP73 (tumor protein p73)
- USP13 (ubiquitin specific peptidase 13)

Gene list: Testicular embryonal carcinoma
